InterPro Predicted Protein Domain Annotations
Organism: Homo sapiens
Source: Harmonizome
Protein domains predicted for gene products based on sequence similarity to known domain signatures

PLOD1, PLOD2, PLOD3 (Procollagen-lysine 5-dioxygenase)
GSKIP (Protein of unknown function DUF727)
PLTP (Phospholipid transfer protein)
GATB (Asn/Gln amidotransferase)
KATNB1 (Katanin p80 subunit B1)
ADRA2A (Alpha 2A adrenoceptor)
RPAIN (RPA-interacting protein)
SPATA31G1 (Uncharacterised protein C9orf131)
SPDL1 (Protein Spindly, chordates)
TMEM70 (Protein of unknown function DUF1301, TMEM70)
NDUFS1 (Molybdopterin oxidoreductase, 4Fe-4S domain)
PTGER1 (Prostanoid EP1 receptor)
AQP12A, AQP12B (Aquaporin 12)
IDO1, IDO2 (Indoleamine 2,3-dioxygenase)
XRN1, XRN2 (5'-3' exoribonuclease)
CLU (Clusterin)
PAPSS1, PAPSS2 (Sulphate adenylyltransferase)
TOM1L2 (Target of Myb1-like 2)
GLMN (YAP-binding/ALF4/Glomulin)
SEC62 (Translocation protein Sec62)
GNMT (Glycine/Sarcosine N-methyltransferase)
BLM, EXOSC10, WRN (HRDC domain)
FLCN (Folliculin)
DYSF, TECPR1 (Peroxin/Dysferlin domain)
TPMT (Thiopurine S-methyltransferase)
DRD4 (Dopamine D4 receptor)
SMARCAL1 (HARP domain)
CEP135 (Centrosomal protein of 135kDa)
EPCIP (Protein of unknown function DUF4571)
SELENOS (Selenoprotein S)
